Organism: Homo sapiens
Source: Enrichr library Rummagene signatures
Set type: gene sets mined from supplementary tables of open-access papers
Resource: https://rummagene.com/

Labelled down (20):
MAP2, TNC, APP, CNTN1, PRKCG, PRKCB, NBEA, SHANK3, PRKCA, EEA1, GPC4, TENM2, CLU, FLOT2, ADGRL1, KCNA4, CPNE6, CACNA1B, WFS1, PLXNA4

Set: PMC9733344-13195 2022 1127 MOESM20 ESM.xlsx-SYNGO Down Input List-Gene Hgnc Id
Study: PMC9733344
